Organism: Homo sapiens
Source: Harmonizome dataset DISEASES Text-mining Gene-Disease Association Evidence Scores 2025
Set type: disease
Association: gene-disease associations from automated text-mining of biomedical literature
Measurement: association by text-mining

Genes (37):
ALPL, CTRB2, CTRB1, PHOSPHO1, TAC1, IL1B, TNF, CRP, THAP2, B2M, ANKH, PDZD4, IL6, AGBL2, PTH, PLN, ENPP1, SLC20A1, TAOK3, MEFV, MMP3, IL1A, NPIPA5, PTGS2, SCYL3,
PTGS1, CXCL8, PRTN3, MMP13, BEND3, NPIPB11, CD4, HLA-DRB1, MGP, KLHDC4, LIPN, KNG1

Gene set: Periarthritis
